Organism: Xenopus laevis
Source: Gene Ontology annotations
Aspect: cellular component
Evidence codes: ISS sequence or structural similarity

Genes annotated directly: part of, ISS (4):
- anp32e.L (acidic nuclear phosphoprotein 32 family member E L homeolog)
- ing3.L (inhibitor of growth family member 3 L homeolog)
- ruvbl1.S (RuvB like AAA ATPase 1 S homeolog)
- ruvbl2.L (RuvB like AAA ATPase 2 L homeolog)

GO term: Swr1 complex
A multisubunit protein complex that is involved in chromatin remodeling. It is required for the incorporation of the histone variant H2AZ into chromatin. In S. cerevisiae, the complex contains Swr1p, a Swi2/Snf2-related ATPase, and 12 additional subunits.
Identifier: GO:0000812
Synonyms: SWR-C
Parent terms: is a histone deacetylase complex; is a INO80-type complex; part of nuclear chromosome
